Organism: Mus musculus
Source: Gene Ontology annotations
Aspect: biological process
Evidence codes: IDA direct assay; IEA electronic annotation; ISO sequence orthology

Genes annotated directly (1):
- Nnmt: involved in, IDA PMID:26168293; IEA; ISO

GO term: nicotinamide metabolic process
The chemical reactions and pathways involving nicotinamide, pyridine-3-carboxamide, the amide of nicotinic acid. It is a member of the B complex of vitamins and occurs widely in living organisms.
Identifier: GO:0006769
Synonyms: nicotinamide metabolism
Parent terms: is a alkaloid metabolic process; is a pyridine-containing compound metabolic process
